Organism: Arabidopsis thaliana
Source: Gene Ontology annotations
Aspect: cellular component
Evidence codes: IBA biological aspect of ancestor; IDA direct assay; IEA electronic annotation

Genes annotated directly (12):
- NSF (AAA-type ATPase family protein): is active in, IBA
- RGP1 (reversibly glycosylated polypeptide 1): located in, IDA PMID:9536051
- ARF3 (ADP-ribosylation factor 3): located in, IDA PMID:16236155
- RHD1 (NAD(P)-binding Rossmann-fold superfamily protein): located in, IDA PMID:16644739; IEA
- CYP5 (cyclophilin 5): located in, IDA PMID:18203920
- KINESIN-13A (P-loop containing nucleoside triphosphate hydrolases superfamily protein): located in, IDA PMID:15574882; IEA
- TSPO (TSPO(outer membrane tryptophan-rich sensory protein)-like protein): located in, IDA PMID:19548979
- USPL1 (unknown seed protein like 1): located in, IEA
- AT5G47480 (RGPR-like protein): located in, IEA
- ARA4 (P-loop containing nucleoside triphosphate hydrolases superfamily protein): located in, IDA PMID:8676856
- AT2G05320 (beta-1,2-N-acetylglucosaminyltransferase II): located in, IEA
- GC6 (golgin Putative 6): is active in, IBA | located in, IDA PMID:20837504; IEA

Further genes annotated to more specific terms (220):
AT4G16695, AT3G22845, GAE5, AT5G11730, AT1G27930, MNS1, AT1G69460, NHX6, AT3G26370, GTR1, GAUT9, AT1G21370, AT1G26690, TBL32, AT3G49720, QSOX2, AT1G77260, AT1G26850, TMN1, MEMB11, AT1G72480, XT1, AT4G10140, AT5G25100, AT5G01710,
AT3G66654, TMN7, p24beta2, AT1G51540, AT1G08040, CSLC6, AT4G27720, AT3G56750, AT4G24805, AT1G29790, GAE2, AT4G20460, AUD1, PGSIP6, GAUT7, AT3G16200, TMN6, MNS2, SAR2, GC2, AT3G28480, AT1G29470, AT3G23300, APY2, AT1G62330,
AT3G27230, PGSIP2, AT5G66060, ARAD1, AT2G15240, XEG113, COBL2, FUT7, AT3G62560, MUR4, AT4G36660, DUR, AT1G29310, AT4G35810, RRA3, AT-P4H-1, GAUT10, AT5G53340, AT3G29070, UXS1, MSR1, CYP71A25, PRA1.B2, AT2G04280, EMP1,
MNS3, SAR1B, GAE6, AT3G24040, AT4G38500, AT1G29060, GOS12, MGP4, AT2G01970, FUT9, AT4G17430, IRX14, GAUT11, MEE25, AT4G18030, AT1G13000, AT4G38040, AT2G22795, TBL16, AT5G35160, GAE1, AT2G28310, QSOX1, AT4G01210, AT1G21480,
AT5G25265, AT4G32390, AT2G40280, QUL2, AT1G63420, AT4G33910, AT5G11230, AT1G19430, GMII, AT5G18900, NKS1, LCV1, AT1G52420, AT5G61240, GAE4, XYLT, FUT11, AT2G15730, AT5G64030, GAE3, AT5G06660, AT1G27200, AT1G04430, P4H2, YLS7,
AT1G67410, AT5G04480, AT4G34960, AT3G55920, AT5G36290, AT5G27330, MSR2, AT1G64385, GAUT3, AT1G64650, SARA1A, GAUT1, AT2G26680, FUT2, FUT6, GUT1, TSD2, AT4G25600, KEA4, CSLC04, AT2G03290, FUT13, KOB1, GOS11, PRA1.B1,
AT4G31350, GC1, AT1G20270, AT1G14670, AT1G53710, AT5G18850, AT2G32580, AT1G77370, P4H5, GONST4, RWA2, DEX1, AT4G33740, AT4G25870, AT4G14360, AT1G05720, AT1G50120, AT4G24530, AT1G31850, AT3G56820, FUT4, AT4G36790, AT5G16890, PMP, FUT12,
NPC1, FUT5, AT4G37820, GAUT4, QUA3, AT2G01070, FUT3, AT5G13500, MAN5, VP2, AT2G38840, FT1, AT5G14430, AT3G30300, AT4G35820, AT3G48820, AT1G76270, AT5G65470, NHX5, CSLA02, AT1G04910, AT1G62305, XT2, AT5G37310, AT2G34300,
MGP2, QUA1, TBL23, AT3G51580, FUT8, MUR3, VSR3, AT3G07950, XXT5, AT3G27220, ERD3, AT1G65820, AT3G28490, APY1, UXS4, AT3G60800, CGL1, AT2G47320, AT4G22750, AT1G14010

GO term: Golgi stack
The set of thin, flattened membrane-bounded compartments, called cisternae, that form the central portion of the Golgi complex. The stack usually comprises cis, medial, and trans cisternae; the cis- and trans-Golgi networks are not considered part of the stack.
Identifier: GO:0005795
Synonyms: Golgi cisternae
Parent terms: is a Golgi apparatus subcompartment
Child terms with annotated genes: Golgi cisterna (221)
